prostaglandin metabolic process
Candida tropicalis MYA-3404, Gene Ontology annotations

The chemical reactions and pathways involving prostaglandins, any of a group of biologically active metabolites which contain a cyclopentane ring due to the formation of a bond between two carbons of a fatty acid. They have a wide range of biological activities.

Identifier: GO:0006693
Synonyms: prostaglandin metabolism
Parent terms: is a prostanoid metabolic process
Child terms with annotated genes: prostaglandin biosynthetic process (1)
Aspect: biological process
Evidence codes: IEA electronic annotation

Genes annotated directly: acts upstream of or within, IEA (5):
CCC1, CCC2, CTRG_00959, CTRG_02996, FTH1

Further genes annotated to more specific terms (1):
OLE2
